# establishment or maintenance of cell type involved in phenotypic switching (GO:0044663)

Organism: Homo sapiens
Source: miEAA, GO Annotations mature

microRNAs (2):
hsa-miR-145-5p, hsa-miR-143-3p
